# AMP biosynthetic process

Organism: Homo sapiens
Source: Harmonizome dataset GO Biological Process Annotations 2025
Set type: biological process
Association: gene-biological process associations from curated gene annotations
Measurement: association by literature curation

The chemical reactions and pathways resulting in the formation of AMP, adenosine monophosphate. (Gene Ontology, GO_0006167)

Genes (9):
- ADSS2 (adenylosuccinate synthase 2)
- NUDT2 (nudix hydrolase 2)
- ATIC (5-aminoimidazole-4-carboxamide ribonucleotide formyltransferase/IMP cyclohydrolase)
- GART (phosphoribosylglycinamide formyltransferase, phosphoribosylglycinamide synthetase, phosphoribosylaminoimidazole synthetase)
- APRT (adenine phosphoribosyltransferase)
- ADSL (adenylosuccinate lyase)
- PFAS (phosphoribosylformylglycinamidine synthase)
- PAICS (phosphoribosylaminoimidazole carboxylase and phosphoribosylaminoimidazolesuccinocarboxamide synthase)
- ADSS1 (adenylosuccinate synthase 1)

Link: http://amigo.geneontology.org/amigo/term/GO:0006167
